PMC7957022 F3
Homo sapiens, Enrichr library PFOCR Pathways 2023

Study: PMC7957022
Set type: genes read from a pathway figure of a published paper
Resource: https://pfocr.wikipathways.org/

Genes (10):
HGF, FGF5, IL17A, IGFBP3, STC1, SHH, ATP7B, IRAK4, STAT3, ATP7A
